Organism: Sus scrofa
Source: Gene Ontology annotations
Aspect: biological process
Evidence codes: IBA biological aspect of ancestor; IEA electronic annotation

Genes annotated directly (3):
- CFAP298 (cilia and flagella associated protein 298): involved in, IEA
- DRC1 (dynein regulatory complex subunit 1): involved in, IBA
- DRC2 (dynein regulatory complex subunit 2): involved in, IBA; IEA

Further genes annotated to more specific terms (24):
PRDM14 BBS1 RNASE10 EPPIN ADAM7 TPPP2 TACR2 IQCF1 CCDC40 KIF9 GAS2L2 CFAP206 TACR3 TTLL6 CATSPER1 DNAAF1 DEFB4A MKKS CFAP69 A0A287AZ32 CFAP43 TACR1 CCR6 CFAP20

GO term: regulation of cilium movement
Any process that modulates the rate, frequency, or extent of cilium movement, the directed, self-propelled movement of a cilium.
Identifier: GO:0003352
Synonyms: regulation of microtubule-based flagellum movement
Parent terms: is a regulation of microtubule-based movement
Regulates: regulates cilium movement
Child terms with annotated genes: positive regulation of cilium movement (10); negative regulation of cilium movement (2); regulation of cilium beat frequency (10); regulation of cilium movement involved in cell motility (21)
